Natural killer cell, Undefined, Basal cell carcinoma
Homo sapiens, CellMarker 2.0

Cell Ontology: CL:0000623
Papers: Clonal replacement of tumor-specific T cells following PD-1 blockade. Nature medicine 2019 (PMID 31359002) | Investigating Mechanisms of Response or Resistance to Immune Checkpoint Inhibitors by Analyzing Cell-Cell Communications in Tumors Before and After Programmed Cell Death-1 (PD-1) Targeted Therapy: An Integrative Analysis Using Single-cell RNA and Bulk-RNA Sequencing Data. Oncoimmunology 2021 (PMID 33868792)
Tissue: Undefined
Condition: Basal cell carcinoma

Marker genes (2):
- KLRC1 (killer cell lectin like receptor C1): experiment (PMID 31359002, 33868792)
- KLRC3 (killer cell lectin like receptor C3): experiment (PMID 31359002, 33868792)
